Organism: Macaca mulatta
Source: Gene Ontology annotations
Aspect: molecular function
Evidence codes: IBA biological aspect of ancestor; IEA electronic annotation

Genes annotated directly (3):
- AOX1: enables, IBA; IEA
- AOX2: enables, IBA; IEA
- AOX4: enables, IBA; IEA

GO term: aldehyde oxidase activity
Catalysis of the reaction: an aldehyde + O2 + H2O = a carboxylate + H2O2 + H+.
Identifier: GO:0004031
Parent terms: is a oxidoreductase activity, acting on the aldehyde or oxo group of donors, oxygen as acceptor
Child terms with annotated genes: aryl-aldehyde oxidase activity (1)
